positive regulation of estradiol secretion
Gallus gallus, Gene Ontology annotations

Any process that activates or increases the frequency, rate or extent of estradiol secretion.

Identifier: GO:2000866
Synonyms: positive regulation of oestradiol secretion
Parent terms: is a positive regulation of steroid hormone secretion; is a regulation of estradiol secretion
Regulates: positively regulates estradiol secretion
Aspect: biological process
Evidence codes: IDA direct assay; IEA electronic annotation

Genes annotated directly (3):
- CYP19A1 (cytochrome P450 family 19 subfamily A member 1): involved in, IEA
- LEP (leptin): involved in, IDA (happens during response to starvation; occurs in ovary) PMID:14748693; IDA PMID:16303278
- SPP1 (secreted phosphoprotein 1): involved in, IEA
